Disease: pulmonary hypertension
Species: Danio rerio
Database: Alliance of Genome Resources disease annotations
Description: A hypertension characterized by an increase of blood pressure in the pulmonary artery, pulmonary vein or pulmonary capillaries.
Identifier: DOID:6432
Synonyms: PHT
Parent terms: is a hypertension; is a lung disease
Child terms with annotated genes: persistent fetal circulation syndrome (5); primary pulmonary hypertension (29); pulmonary venoocclusive disease (13)
Evidence codes: IC inferred by curator; IEA electronic annotation

Associated genes (312):
- pdia3: marker via orthology, IEA based on Pdia3 (Rno)
- mtor: implicated via orthology, IEA based on Mtor (Rno)
- smad4b: marker via orthology, IEA based on Smad4 (Rno)
- pgfa: marker via orthology, IEA based on PGF (Hsa)
- agtr1b: implicated via orthology, IEA based on AGTR1 (Hsa)
- tert (telomerase reverse transcriptase): marker via orthology, IEA based on TERT (Hsa), Tert (Rno)
- has3: marker via orthology, IEA based on Has3 (Rno)
- nampt1: marker via orthology, IEA based on NAMPT (Hsa)
- atp2a2a: marker via orthology, IEA based on Atp2a2 (Rno) | implicated via orthology, IEA based on ATP2A2 (Hsa)
- ccn2a: marker via orthology, IEA based on Ccn2 (Rno)
- vcam1b: marker via orthology, IEA based on Vcam1 (Rno)
- serpina1: marker via orthology, IEA based on SERPINA1 (Hsa) | implicated via orthology, IEA based on Serpina1 (Rno)
- fgfr1a: implicated via orthology, IEA based on Fgfr1 (Rno)
- pdgfab: marker via orthology, IEA based on Pdgfa (Rno)
- mhc2dgb: implicated via orthology, IEA based on HLA-DPB1 (Hsa)
- nos2b: marker via orthology, IEA based on Nos2 (Rno); IEA based on NOS2 (Hsa)
- adma: implicated via orthology, IEA based on ADM (Hsa)
- atp5pf: implicated via orthology, IEA based on Atp5pf (Rno)
- dohh: marker via orthology, IEA based on DOHH (Hsa), Dohh (Rno)
- bmpr1aa: marker via orthology, IEA based on BMPR1A (Hsa)
- hsp70.3: implicated via orthology, IEA based on HSPA1A (Hsa), HSPA1B (Hsa)
- trpc4b: implicated via orthology, IEA based on Trpc4 (Rno)
- creb1a (cAMP responsive element binding protein 1a): implicated via orthology, IEA based on Creb1 (Rno)
- apln: marker via orthology, IEA based on APLN (Hsa)
- crp6: marker via orthology, IEA based on CRP (Hsa)
- ptk2ab: implicated via orthology, IEA based on PTK2 (Hsa)
- ctss2.2 (cathepsin S, ortholog 2, tandem duplicate 2): implicated via orthology, IEA based on Ctss (Rno)
- hmox1b: implicated via orthology, IEA based on HMOX1 (Hsa)
- rhoca: marker via orthology, IEA based on Rhoa (Rno)
- ryr2a (ryanodine receptor 2a (cardiac)): marker via orthology, IEA based on Ryr2 (Rno)
- crp4: marker via orthology, IEA based on CRP (Hsa)
- hmgcra: implicated via orthology, IEA based on Hmgcr (Rno)
- cdkn1bb: marker via orthology, IEA based on Cdkn1b (Rno)
- hif1al2: marker via orthology, IEA based on Hif3a (Rno)
- birc5a (baculoviral IAP repeat containing 5a): implicated via orthology, IEA based on Birc5 (Rno) | marker via orthology, IEA based on BIRC5 (Hsa), Birc5 (Rno)
- cav1: marker via orthology, IEA based on CAV1 (Hsa), Cav1 (Rno)
- mhc2dab: implicated via orthology, IEA based on HLA-DPB1 (Hsa)
- csf3a: implicated via orthology, IEA based on CSF3 (Hsa)
- rhoac: marker via orthology, IEA based on Rhoa (Rno)
- pecam1b: implicated via orthology, IEA based on Pecam1 (Rno)
- trpc4a: implicated via orthology, IEA based on Trpc4 (Rno)
- serpine1: implicated via orthology, IEA based on SERPINE1 (Hsa), Serpine1 (Rno) | marker via orthology, IEA based on SERPINE1 (Hsa)
- casr: marker via orthology, IEA based on Casr (Rno)
- nampt3.1: marker via orthology, IEA based on NAMPT (Hsa)
- hif1ab: marker via orthology, IEA based on Hif1a (Rno)
- sms: marker via orthology, IEA based on SMS (Hsa)
- cavin1a: implicated via orthology, IEA based on Cavin1 (Mmu)
- csf3b: implicated via orthology, IEA based on CSF3 (Hsa)
- serpina1l: marker via orthology, IEA based on SERPINA1 (Hsa) | implicated via orthology, IEA based on Serpina1 (Rno)
- admb: implicated via orthology, IEA based on ADM (Hsa)
- bcl2a: marker via orthology, IEA based on Bcl2 (Rno)
- uts2b: marker via orthology, IEA based on Uts2 (Rno)
- agtr1a: implicated via orthology, IEA based on AGTR1 (Hsa)
- smad1: marker via orthology, IEA based on Smad1 (Rno)
- angpt1: marker via orthology, IEA based on Angpt1 (Rno)
- mycb: implicated via orthology, IEA based on Myc (Rno)
- hyal2a: marker via orthology, IEA based on Hyal2 (Rno)
- fgfr1b (fibroblast growth factor receptor 1b): implicated via orthology, IEA based on Fgfr1 (Rno)
- stat3: implicated via orthology, IEA based on Stat3 (Rno)
- ryr2b: marker via orthology, IEA based on Ryr2 (Rno)
- sox17: marker via orthology, IEA based on SOX17 (Hsa), Sox17 (Rno) | implicated via orthology, IEA based on SOX17 (Hsa)
- ryr1b: marker via orthology, IEA based on Ryr1 (Rno)
- twist1b: marker via orthology, IEA based on TWIST1 (Hsa), Twist1 (Rno)
- ccl35.2 (chemokine (C-C motif) ligand 35, duplicate 2): marker via orthology, IEA based on CCL5 (Hsa), Ccl2 (Rno)
- sars2 (seryl-tRNA synthetase 2, mitochondrial): implicated via orthology, IEA based on SARS2 (Hsa)
- ddah1: implicated via orthology, IEA based on Ddah1 (Rno)
- tnfa: marker via orthology, IEA based on TNF (Hsa)
- alas1: marker via orthology, IEA based on Alas1 (Rno)
- ptgdsb.2 (prostaglandin D2 synthase b, tandem duplicate 2): marker via orthology, IEA based on Lcn2 (Rno)
- ednraa: marker via orthology, IEA based on EDNRA (Hsa) | implicated via orthology, IEA based on EDNRA (Hsa), Ednra (Rno)
- apcs: marker via orthology, IEA based on CRP (Hsa)
- il23r (interleukin 23 receptor): implicated via orthology, IEA based on IL23R (Hsa)
- icam3: marker via orthology, IEA based on ICAM1 (Hsa)
- alox5a: marker via orthology, IEA based on ALOX5 (Hsa)
- si:dkey-22n8.3 (si:dkey-22n8.3): implicated via orthology, IEA based on Atp5pf (Rno)
- cd209: marker via orthology, IEA based on CD209 (Hsa)
- mb: marker via orthology, IEA based on Mb (Rno)
- gja1b (gap junction protein alpha 1b): marker via orthology, IEA based on Gja1 (Rno)
- mhc2dbb: implicated via orthology, IEA based on HLA-DPB1 (Hsa)
- esr1: marker via orthology, IEA based on ESR1 (Hsa)
- alox5b.3 (arachidonate 5-lipoxygenase b, tandem duplicate 3): implicated via orthology, IEA based on ALOX5 (Hsa), Alox5 (Rno)
- ednrba: implicated via orthology, IEA based on Ednrb (Rno) | marker via orthology, IEA based on EDNRB (Hsa)
- hdac4: marker via orthology, IEA based on HDAC4 (Hsa)
- trpc6b: marker via orthology, IEA based on TRPC6 (Hsa)
- hyal1: marker via orthology, IEA based on Hyal1 (Rno)
- mapk1 (mitogen-activated protein kinase 1): implicated via orthology, IEA based on MAPK1 (Hsa)
- viml (vimentin like): marker via orthology, IEA based on VIM (Hsa), Vim (Rno)
- gata4: marker via orthology, IEA based on Gata4 (Rno)
- hsp90aa1.2: marker via orthology, IEA based on Hsp90aa1 (Rno)
- nampt2: marker via orthology, IEA based on NAMPT (Hsa)
- alox5b.2: implicated via orthology, IEA based on ALOX5 (Hsa), Alox5 (Rno)
- nampt4.1: marker via orthology, IEA based on NAMPT (Hsa), Nampt (Rno)
- birc5b: marker via orthology, IEA based on BIRC5 (Hsa)
- thpo: marker via orthology, IEA based on THPO (Hsa)
- cyp2p10 (cytochrome P450, family 2, subfamily P, polypeptide 10): implicated via orthology, IEA based on CYP2J2 (Hsa)
- pdgfbb: marker via orthology, IEA based on PDGFB (Hsa), Pdgfb (Rno)
- ptprdb: marker via orthology, IEA based on PTPRD (Hsa), Ptprd (Rno)
- pgfb: marker via orthology, IEA based on PGF (Hsa)
- tacr1b: implicated via orthology, IEA based on Tacr1 (Rno)
- esr2a (estrogen receptor 2a): implicated via orthology, IEA based on Esr2 (Rno)
- dnm1l: marker via orthology, IEA based on Dnm1l (Rno)
- cdkn1a (cyclin dependent kinase inhibitor 1A): marker via orthology, IEA based on Cdkn1a (Rno)
- cyp2p7: implicated via orthology, IEA based on CYP2J2 (Hsa)
- map3k7: marker via orthology, IEA based on Map3k7 (Rno)
- tgfbr1b: marker via orthology, IEA based on TGFBR1 (Hsa) | implicated via orthology, IEA based on Tgfbr1 (Rno)
- ptprda: marker via orthology, IEA based on PTPRD (Hsa)
- eif5a: marker via orthology, IEA based on EIF5A (Hsa), Eif5a (Rno)
- ctss2.1: implicated via orthology, IEA based on Ctss (Rno)
- mapk3: implicated via orthology, IEA based on MAPK3 (Hsa)
- ccl35.1: marker via orthology, IEA based on CCL5 (Hsa)
- itga5: marker via orthology, IEA based on ITGA5 (Hsa)
- thbd: marker via orthology, IEA based on THBD (Hsa)
- hmgb1a: implicated via orthology, IEA based on Hmgb1 (Rno)
- edn2: marker via orthology, IEA based on EDN2 (Hsa)
- il13: marker via orthology, IEA based on IL13 (Hsa)
- nog1: marker via orthology, IEA based on Nog (Rno)
- ahr1a: implicated via orthology, IEA based on Ahr (Rno) | marker via orthology, IEA based on AHR (Hsa)
- tacr1a: implicated via orthology, IEA based on Tacr1 (Rno)
- selenop: marker via orthology, IEA based on SELENOP (Hsa)
- ifng1: marker via orthology, IEA based on Ifng (Rno)
- zgc:113828: marker via orthology, IEA based on SERPINA1 (Hsa)
- cyp2p6: implicated via orthology, IEA based on CYP2J2 (Hsa)
- col1a1b: marker via orthology, IEA based on Col1a1 (Rno)
- rhoab: marker via orthology, IEA based on Rhoa (Rno)
- rhocb: marker via orthology, IEA based on Rhoa (Rno)
- tac1: implicated via orthology, IEA based on Tac1 (Rno)
- cybb: marker via orthology, IEA based on Cybb (Rno)
- pdgfba: marker via orthology, IEA based on PDGFB (Hsa), Pdgfb (Rno)
- sod2: marker via orthology, IEA based on SOD2 (Hsa), Sod2 (Rno)
- il13ra1 (interleukin 13 receptor subunit alpha 1): marker via orthology, IEA based on IL13RA1 (Hsa)
- trpc3: marker via orthology, IEA based on TRPC3 (Hsa)
- nox1: implicated via orthology, IEA based on Nox1 (Rno) | marker via orthology, IEA based on Nox1 (Rno)
- igf1ra: marker via orthology, IEA based on Igf1r (Rno)
- mir223: marker via orthology, IEA based on MIR223 (Hsa)
- nampt3.2 (nicotinamide phosphoribosyltransferase 3, tandem duplicate 2): marker via orthology, IEA based on NAMPT (Hsa)
- mfn2: marker via orthology, IEA based on Mfn2 (Rno)
- si:dkey-63b1.1: implicated via orthology, IEA based on Bdkrb2 (Rno)
- ifngr1l: marker via orthology, IEA based on IFNGR1 (Hsa)
- slc8a1b: marker via orthology, IEA based on SLC8A1 (Hsa)
- rhoaa: marker via orthology, IEA based on Rhoa (Rno)
- vim: marker via orthology, IEA based on VIM (Hsa), Vim (Rno)
- tgfb1b: marker via orthology, IEA based on TGFB1 (Hsa) | implicated via orthology, IEA based on TGFB1 (Hsa)
- epas1a: implicated via orthology, IEA based on EPAS1 (Hsa) | marker via orthology, IEA based on Epas1 (Rno)
- smpd3: implicated via orthology, IEA based on Smpd3 (Rno)
- mhc2dcb: implicated via orthology, IEA based on HLA-DPB1 (Hsa)
- egln3: marker via orthology, IEA based on Egln3 (Rno)
- ptger2b (prostaglandin E receptor 2b (subtype EP2)): marker via orthology, IEA based on PTGER2 (Hsa)
- mhc2d8.45b1: implicated via orthology, IEA based on HLA-DPB1 (Hsa)
- smad6b: marker via orthology, IEA based on Smad6 (Rno)
- ccr2: implicated via orthology, IEA based on CX3CR1 (Hsa)
- slc6a4a: implicated via orthology, IEA based on SLC6A4 (Hsa); IEA based on SLC6A4 (Hsa), Slc6a4 (Rno)
- got2a: marker via orthology, IEA based on Got2 (Rno)
- il13ra2: marker via orthology, IEA based on IL13RA2 (Hsa)
- smad7: marker via orthology, IEA based on Smad7 (Rno)
- zgc:153704: marker via orthology, IEA based on Lcn2 (Rno)
- fgf2 (fibroblast growth factor 2): marker via orthology, IEA based on FGF2 (Hsa) | implicated via orthology, IEA based on Fgf2 (Rno)
- pde3a (phosphodiesterase 3A, cGMP-inhibited): marker via orthology, IEA based on Pde3a (Rno)
- ednrab: marker via orthology, IEA based on EDNRA (Hsa) | implicated via orthology, IEA based on EDNRA (Hsa), Ednra (Rno)
- cyp2ad2: implicated via orthology, IEA based on CYP2J2 (Hsa)
- hdac3: marker via orthology, IEA based on HDAC3 (Hsa)
- cyp2p8: implicated via orthology, IEA based on CYP2J2 (Hsa)
- il10: marker via orthology, IEA based on IL10 (Hsa)
- uts2a: marker via orthology, IEA based on Uts2 (Rno)
- edn1: marker via orthology, IEA based on EDN1 (Hsa), Edn1 (Rno)
- ccl38.1: marker via orthology, IEA based on Ccl2 (Rno)
- nppb: marker via orthology, IEA based on NPPB (Hsa)
- cyp2j20: implicated via orthology, IEA based on CYP2J2 (Hsa)
- zgc:56585: marker via orthology, IEA based on HPGD (Hsa), Hpgd (Rno)
- nos2a: marker via orthology, IEA based on Nos2 (Rno); IEA based on NOS2 (Hsa)
- tnca (tenascin Ca): marker via orthology, IEA based on TNC (Hsa); IEA based on Tnc (Rno) | implicated via orthology, IEA based on Tnc (Rno)
- vwf: implicated via orthology, IEA based on VWF (Hsa)
- slc6a4b: implicated via orthology, IEA based on SLC6A4 (Hsa)
- col4a1: marker via orthology, IEA based on Col4a1 (Rno)
- cd86: marker via orthology, IEA based on CD86 (Hsa)
- smad4a: marker via orthology, IEA based on Smad4 (Rno)
- ackr5 (atypical chemokine receptor 5): marker via orthology, IEA based on Ackr5 (Rno)
- notch1a: marker via orthology, IEA based on NOTCH1 (Hsa)
- slc8a1a (solute carrier family 8 member 1a): marker via orthology, IEA based on SLC8A1 (Hsa)
- bdkrb2: implicated via orthology, IEA based on Bdkrb2 (Rno)
- fto: marker via orthology, IEA based on Fto (Rno)
- hspa1b: implicated via orthology, IEA based on HSPA1A (Hsa), HSPA1B (Hsa)
- tgfbr2b: marker via orthology, IEA based on Tgfbr2 (Rno)
- hif1aa: marker via orthology, IEA based on Hif1a (Rno)
- il6: implicated via orthology, IEA based on Il6 (Rno) | marker via orthology, IEA based on IL6 (Hsa)
- epas1b: marker via orthology, IEA based on Epas1 (Rno) | implicated via orthology, IEA based on EPAS1 (Hsa)
- egfra: marker via orthology, IEA based on EGFR (Hsa) | implicated via orthology, IEA based on Egfr (Rno)
- bmpr1ba: marker via orthology, IEA based on BMPR1B (Hsa)
- igf1rb: marker via orthology, IEA based on Igf1r (Rno)
- pde5ab: implicated via orthology, IEA based on Pde5a (Rno)
- gata6: marker via orthology, IEA based on GATA6 (Hsa), Gata6 (Rno)
- hmgb1b (high mobility group box 1b): implicated via orthology, IEA based on Hmgb1 (Rno)
- ahr1b: marker via orthology, IEA based on AHR (Hsa) | implicated via orthology, IEA based on Ahr (Rno)
- angpt2a: marker via orthology, IEA based on Angpt2 (Rno)
- crp5: marker via orthology, IEA based on CRP (Hsa)
- cxcr4a: implicated via orthology, IEA based on Cxcr4 (Rno)
- cyba: implicated via orthology, IEA based on Cyba (Rno)
- has1: marker via orthology, IEA based on Has1 (Rno)
- myca: implicated via orthology, IEA based on Myc (Rno)
- hsp90aa1.1: marker via orthology, IEA based on Hsp90aa1 (Rno)
- il1rl1: marker via orthology, IEA based on IL1RL1 (Hsa)
- epob: implicated via orthology, IEA based on EPO (Hsa)
- cyp2ad6 (cytochrome P450, family 2, subfamily AD, polypeptide 6): implicated via orthology, IEA based on CYP2J2 (Hsa)
- ptgir: implicated via orthology, IEA based on PTGIR (Hsa), Ptgir (Rno)
- cyp2n13 (cytochrome P450, family 2, subfamily N, polypeptide 13): implicated via orthology, IEA based on CYP2J2 (Hsa)
- zgc:174904: marker via orthology, IEA based on CD209 (Hsa)
- pdgfaa: marker via orthology, IEA based on Pdgfa (Rno)
- bmp7b: marker via orthology, IEA based on Bmp7 (Rno)
- has2: marker via orthology, IEA based on Has2 (Rno)
- gpx3: marker via orthology, IEA based on GPX3 (Hsa)
- mif: marker via orthology, IEA based on MIF (Hsa)
- got1: marker via orthology, IEA based on Got1 (Rno)
- tp53bp1: marker via orthology, IEA based on TP53BP1 (Hsa)
- alox5ap: marker via orthology, IEA based on ALOX5AP (Hsa)
- axin2: implicated via orthology, IEA based on Axin2 (Rno)
- atp2a2b: implicated via orthology, IEA based on ATP2A2 (Hsa)
- id1: implicated via orthology, IEA based on Id1 (Rno)
- twist1a: marker via orthology, IEA based on TWIST1 (Hsa)
- ptgis (prostaglandin I2 (prostacyclin) synthase): implicated via orthology, IEA based on PTGIS (Hsa), Ptgis (Rno)
- smad9: marker via orthology, IEA based on Smad9 (Rno)
- egfrb (epidermal growth factor receptor b (erythroblastic leukemia viral (v-erb-b) oncogene homolog, avian)): marker via orthology, IEA based on EGFR (Hsa)
- hsp70l: implicated via orthology, IEA based on HSPA1A (Hsa), HSPA1B (Hsa)
- cyp2ad3 (cytochrome P450, family 2, subfamily AD, polypeptide 3): implicated via orthology, IEA based on CYP2J2 (Hsa)
- bmpr2b: implicated via orthology, IEA based on BMPR2 (Hsa), Bmpr2 (Rno); IEA based on BMPR2 (Hsa)
- ptgs2b: implicated via orthology, IEA based on Ptgs2 (Rno)
- hsp70.1: implicated via orthology, IEA based on HSPA1A (Hsa), HSPA1B (Hsa)
- ramp2: marker via orthology, IEA based on Ramp2 (Rno)
- cyp2v1: implicated via orthology, IEA based on CYP2J2 (Hsa)
- cyp2ae1 (cytochrome P450, family 2, subfamily AE, polypeptide 1): implicated via orthology, IEA based on CYP2J2 (Hsa)
- lcn15: marker via orthology, IEA based on Lcn2 (Rno)
- mir140: marker via orthology, IEA based on MIR140 (Hsa)
- mfn1a: marker via orthology, IEA based on Mfn1 (Rno)
- tnfb: marker via orthology, IEA based on TNF (Hsa)
- alox5b.1: implicated via orthology, IEA based on ALOX5 (Hsa), Alox5 (Rno)
- il1b: marker via orthology, IEA based on IL1B (Hsa)
- ctnnd1: marker via orthology, IEA based on CTNND1 (Hsa), Ctnnd1 (Rno)
- vipb: implicated via orthology, IEA based on Vip (Rno)
- pdcd4b: marker via orthology, IEA based on Pdcd4 (Rno)
- ptk2aa: implicated via orthology, IEA based on PTK2 (Hsa)
- cdh5: marker via orthology, IEA based on Cdh5 (Rno)
- crp3: marker via orthology, IEA based on CRP (Hsa)
- smad6a: marker via orthology, IEA based on Smad6 (Rno)
- sod3a: implicated via orthology, IEA based on Sod3 (Rno)
- crp7: marker via orthology, IEA based on CRP (Hsa)
- rela: marker via orthology, IEA based on Rela (Rno)
- cavin1b: implicated via orthology, IEA based on Cavin1 (Mmu)
- bmpr1bb: marker via orthology, IEA based on BMPR1B (Hsa)
- ece1: implicated via orthology, IEA based on Ece1 (Rno)
- mmp9: implicated via orthology, IEA based on MMP9 (Hsa), Mmp9 (Rno) | marker via orthology, IEA based on MMP9 (Hsa)
- cdh2: marker via orthology, IEA based on CDH2 (Hsa)
- got2b: marker via orthology, IEA based on Got2 (Rno)
- pcna: marker via orthology, IEA based on Pcna (Rno)
- ccl38.6: marker via orthology, IEA based on Ccl2 (Rno)
- hdac5: marker via orthology, IEA based on HDAC5 (Hsa)
- col1a1a: marker via orthology, IEA based on Col1a1 (Rno)
- hmgcrb: implicated via orthology, IEA based on Hmgcr (Rno)
- tek: marker via orthology, IEA based on TEK (Hsa)
- bmpr1ab: marker via orthology, IEA based on BMPR1A (Hsa)
- atp5f1a: implicated via orthology, IEA based on Atp5f1a (Rno)
- hk1 (hexokinase 1): marker via orthology, IEA based on Hk1 (Rno)
- htr1b: marker via orthology, IEA based on HTR1B (Hsa)
- cd28: marker via orthology, IEA based on CD28 (Hsa)
- vegfbb: implicated via orthology, IEA based on VEGFB (Hsa)
- cd40lg (CD40 ligand): marker via orthology, IEA based on Cd40lg (Rno)
- ccdc80: implicated, IC PMID:27375481
- ptger2a: marker via orthology, IEA based on PTGER2 (Hsa)
- ptgs2a: implicated via orthology, IEA based on Ptgs2 (Rno)
- notch1b: marker via orthology, IEA based on NOTCH1 (Hsa)
- cp: marker via orthology, IEA based on CP (Hsa)
- il1fma: implicated via orthology, IEA based on IL1RN (Hsa)
- hmox1a: implicated via orthology, IEA based on HMOX1 (Hsa), Hmox1 (Rno) | marker via orthology, IEA based on Hmox1 (Rno)
- vegfba (vascular endothelial growth factor Ba): implicated via orthology, IEA based on VEGFB (Hsa)
- zgc:64002: marker via orthology, IEA based on Nnmt (Rno)
- hpgd: marker via orthology, IEA based on HPGD (Hsa)
- cd40: implicated via orthology, IEA based on Cd40 (Rno)
- hp: marker via orthology, IEA based on HP (Hsa)
- ryr1a: marker via orthology, IEA based on Ryr1 (Rno)
- tgfbr1a: implicated via orthology, IEA based on Tgfbr1 (Rno) | marker via orthology, IEA based on TGFBR1 (Hsa)
- trpc6a (transient receptor potential cation channel, subfamily C, member 6a): marker via orthology, IEA based on TRPC6 (Hsa)
- cyp1a: marker via orthology, IEA based on Cyp1a1 (Rno)
- cyp2p9: implicated via orthology, IEA based on CYP2J2 (Hsa)
- mfn1b: marker via orthology, IEA based on Mfn1 (Rno)
- bmpr2a: implicated via orthology, IEA based on BMPR2 (Hsa)
- ephx2: implicated via orthology, IEA based on Ephx2 (Rno)
- cysltr1: implicated via orthology, IEA based on Cysltr1 (Rno)
- tgfb1a: marker via orthology, IEA based on TGFB1 (Hsa) | implicated via orthology, IEA based on TGFB1 (Hsa)
- hbba2: implicated via orthology, IEA based on HBB (Hsa)
- dhps: marker via orthology, IEA based on DHPS (Hsa)
- park7: implicated via orthology, IEA based on Park7 (Rno)
- hdac1: marker via orthology, IEA based on HDAC1 (Hsa)
- slc1a5: marker via orthology, IEA based on SLC1A5 (Hsa)
- tacr2: implicated via orthology, IEA based on Tacr2 (Rno)
- epoa: implicated via orthology, IEA based on EPO (Hsa)
- gc: marker via orthology, IEA based on GC (Hsa)
- ednrbb: implicated via orthology, IEA based on Ednrb (Rno) | marker via orthology, IEA based on EDNRB (Hsa)
- ptgdsa: marker via orthology, IEA based on Lcn2 (Rno)
- esr2b: implicated via orthology, IEA based on Esr2 (Rno)
- g6pd: implicated via orthology, IEA based on G6pd (Rno)
- hyal2b: marker via orthology, IEA based on Hyal2 (Rno)
- cxcr4b: implicated via orthology, IEA based on Cxcr4 (Rno)
- tgfbr2a: marker via orthology, IEA based on Tgfbr2 (Rno)
- si:ch211-140m22.7: implicated via orthology, IEA based on Atp5pf (Rno)
- nog3: marker via orthology, IEA based on Nog (Rno)
- creb1b: implicated via orthology, IEA based on Creb1 (Rno)
- agt: implicated via orthology, IEA based on Agt (Rno)
- ace2: implicated via orthology, IEA based on ACE2 (Hsa)
- trpv4: marker via orthology, IEA based on Trpv4 (Rno)
- f5: implicated via orthology, IEA based on F5 (Hsa)
- tncb: marker via orthology, IEA based on TNC (Hsa); IEA based on Tnc (Rno) | implicated via orthology, IEA based on Tnc (Rno)
- acvrl1: implicated via orthology, IEA based on ACVRL1 (Hsa) | marker via orthology, IEA based on Acvrl1 (Rno)
- bcl2l1: implicated via orthology, IEA based on Bcl2l1 (Rno)
- clu: marker via orthology, IEA based on Clu (Rno)
- egr1: marker via orthology, IEA based on EGR1 (Hsa), Egr1 (Rno)

Further genes annotated to more specific terms (27):
atp13a3, kcnk3b, kcnk3a, aplnra, erg, capns1a, itgam.2, adora2ab, capns1b, trim63a, fbxo32, cps1, aplnrb, fgfr2, eif2ak2, eif2ak4, pparg, vip, trim63b, ddit3, foxf1, atf4a, ptenb, atf4b, ptena,
eif2ak3, adora2aa
